Transcription factor: ZNF22 (zinc finger protein 22)
Species: Homo sapiens
Database: ChEA3, ARCHS4 co-expression library
Content: the 300 genes whose expression follows the factor's most closely across public RNA-seq samples

Co-expressed genes (300):
HMGB1, H2AZ1, SRP9, PSMA2, TAOK2, SUMO2, MINK1, CDC42BPB, SUMO1, RPL15, DNAJC5, HAUS1, UBE2V2, MORF4L1, DNM2, PSMA4, PRDX3, OSTC, TCEAL8, EEF1E1, NFE2L1, RPL7, INPPL1, UPF1, LDHB,
GNB2, EXOSC8, PLXNB2, HMGN3, GRINA, SNRPE, LSM5, EIF4E, PSMA3, RAN, HDLBP, ABRACL, SUPT6H, CENPB, AKT1, NACC1, KIF1C, CIC, ILF2, SINHCAF, PAIP2, PRKCSH, CDC123, SDF4, CHMP4B,
SNRPG, EIF3M, KDM5C, ARHGEF11, RPL5, INTS1, TMEM259, LAMP1, MGAT4B, PSMB5, PRKACA, LRP10, SKP1, SBF1, DVL1, PPP1R12C, ANKRD52, CAPNS1, TMEM63B, TBC1D9B, BAG6, FBRS, SSBP1, SSB, ATXN7L3,
SKI, SEC16A, APEX1, BLTP2, RAB35, SNRPC, SF3B6, GAK, ZBTB7B, EPN1, UBE2N, TMX1, EIF4G1, MPRIP, THYN1, MRPL42, CSNK1D, PCNX3, SRSF3, ATN1, LSM12, MAP7D1, DGUOK, IGF2R, SBNO2,
PPP1R9B, DPY30, PRRC2A, CEP170B, ZC3H7B, MAP2K2, CNBP, GTF3C6, NIBAN2, ATP5PO, ACTN4, GTF3C1, SRP14, LASP1, HMGN2, MAD2L1, CKS2, OGFR, SH3BP5L, RXRA, GSK3A, MYO1C, ATP6V0C, ARHGAP35, CLPTM1,
MYH9, GIPC1, MOGS, SCAF1, ERGIC1, SNRPD1, EHBP1L1, TOMM5, FKBP3, NPLOC4, MTF2, VRK1, PNPLA6, BCL9L, NAE1, ESD, LSM3, ANAPC2, CHPF2, BCCIP, GPR107, NCOR2, ERF, ATP5F1C, CLSTN1,
LRRC75A, CLUH, ATP1A1, ABR, PTPA, BTF3L4, ZSWIM8, PLEKHM2, GANAB, CNOT12, SRRM2, DCAF13, U2AF2, SH3GLB2, RRBP1, GMNN, GNB1, NOP9, SUB1, INF2, AP3D1, ZFAND3, PTPN23, PSMA1, RAB5C,
MLLT1, SLC16A3, NUCB1, SPTAN1, ADAM15, RAPGEF1, MRPL50, SNRPD2, MRPL13, PSMB1, HNRNPA1, AK6, RAD23B, CASP2, MARK2, NDST1, SYMPK, HNRNPUL1, CHD3, PAK1IP1, CSNK1G2, FAM30B, DNAJB2, MRPL39, SCRIB,
MYO9B, TMEM14B, HIKESHI, POLR2G, SNRNP70, SNRNP40, ARFGAP1, TLN1, ASF1A, COXFA4, MRPL22, ZMIZ2, PITPNM1, KMT2D, ATP6V1G1, ATP2A2, RSL24D1, FLII, STMN1, ARHGDIA, ACP1, TRAF7, SLC38A10, VDAC3, TFE3,
MRPS18C, AKT1S1, DLST, PSMA6, AGPAT3, GAA, CKS1B, CD81, BTBD2, WDTC1, SARNP, GBF1, ARF3, PRR12, DAB2IP, SPCS2, SNRPF, HNRNPL, AP2A1, FANCL, STK11, TLE5, HNRNPUL2-BSCL2, VBP1, SMG5,
PIP5K1C, YKT6, NELFB, ZNF512B, P4HB, HELLS, ZNF738, PIEZO1, TPRKB, CDC26, CLCN7, NPM1, TNRC18, FLNA, TOM1L2, SH3GL1, ZDHHC5, CARM1, PCNP, SLC4A2, SEC61A1, MVP, COMMD10, SCYL1, PACS1,
GPN3, NFIC, SDHAF3, FAM120A, CD151, MAPK8IP3, SDHD, MAGOHB, RNF187, ANXA11, ITPK1, TMEM184B, MAFK, LENG8, DNAJC19, APP, CAMTA2, TRIAP1, REXO1, PDHB, OGDH, TERF1, CENPK, ZBTB4, ACIN1
